# DPH1

Organism: Homo sapiens
Source: Harmonizome dataset Pathway Commons Protein-Protein Interactions
Set type: interacting protein
Association: protein-protein associations from low-throughput or high-throughput protein-protein interaction data
Measurement: association by data aggregation

diphthamide biosynthesis 1. Diphthamide is a unique posttranslationally modified histidine found only in translation elongation factor-2 (EEF2; MIM 130610). This modification is conserved from archaebacteria to humans and serves as the target for ADP-ribosylation and inactivation of EEF2 by diphtheria toxin (DT) and Pseudomonas exotoxin A. DPH1 is 1 of several enzymes involved in synthesis of diphthamide in EEF2 (Liu et al., 2004 [PubMed 15485916]).[supplied by OMIM, Mar 2008] (NCBI Entrez Gene Database, 1801)

Genes (8):
- RBM8A (RNA binding motif protein 8A)
- HSPA5 (heat shock protein family A (Hsp70) member 5)
- TP73 (tumor protein p73)
- UBD (ubiquitin like modifier D)
- MMS19 (MMS19 cytosolic iron-sulfur assembly component)
- TP53 (tumor protein p53)
- UBC (ubiquitin C)
- TP63 (tumor protein p63)

Link: http://www.ncbi.nlm.nih.gov/gene/1801
